Relations of Saccharomyces cerevisiae BDH1 in curated interaction databases, through Pathway Commons

BDH1 interacts with BDH2 (IntAct/BioGRID) [PMID 16554755]; CCR4 (BioGRID) [PMID 29158339]; NAB2 (BioGRID) [PMID 19840948]; NAF1 (IntAct) [PMID 14690591]; SSA1 (IntAct/BioGRID) [PMID 19536198, 26217697].